Gene list: PMC5835590 F9
Species: Homo sapiens
Database: Enrichr library PFOCR Pathways 2023
Study: PMC5835590
Set type: genes read from a pathway figure of a published paper
Resource: https://pfocr.wikipathways.org/

Genes (9):
- REST (RE1 silencing transcription factor)
- NEUROD1 (neuronal differentiation 1)
- DLK1 (delta like non-canonical Notch ligand 1)
- ASCL2 (achaete-scute family bHLH transcription factor 2)
- ASCL1 (achaete-scute family bHLH transcription factor 1)
- NKX2-1 (NK2 homeobox 1)
- YAP1 (Yes1 associated transcriptional regulator)
- DLL3 (delta like canonical Notch ligand 3)
- MYC (MYC proto-oncogene, bHLH transcription factor)
